extrinsic component of mitochondrial inner membrane (GO:0031314)
Mus musculus, miEAA, GO Annotations indirect mature

microRNAs (14):
- mmu-miR-145a-5p
- mmu-miR-743a-3p
- mmu-miR-466i-3p
- mmu-miR-362-3p
- mmu-miR-224-5p
- mmu-miR-466f-3p
- mmu-miR-3059-5p
- mmu-miR-466o-3p
- mmu-miR-199a-5p
- mmu-miR-743b-3p
- mmu-miR-7b-5p
- mmu-miR-466m-3p
- mmu-miR-3082-5p
- mmu-miR-329-3p
